# Early erythrocyte, Fetal liver

Organism: Mus musculus
Source: CellMarker 2.0
Tissue: Fetal liver
Condition: normal

Marker genes (2):
- Bpgm (2,3-bisphosphoglycerate mutase): experiment (PMID 32690901)
- Gypa (glycophorin A): experiment (PMID 32690901)

Papers: Comparative analysis of cell lineage differentiation during hepatogenesis in humans and mice at the single-cell transcriptome level. Cell research 2020 (PMID 32690901)
